Disease: T-cell prolymphocytic leukemia
Species: Rattus norvegicus
Database: Alliance of Genome Resources disease annotations
Description: A prolymphocytic leukemia that is characterized by the proliferation of small to medium sized prolymphocytes with a mature T-cell phenotype, involving the blood, bone marrow, lymph nodes, liver, spleen, and skin.
Identifier: DOID:0081042
Synonyms: chronic T-lymphocytic leukemia; Prolymphocytic leukemia, T-cell type; T-cell chronic leukemia; T-cell chronic lymphocytic leukemia; T-Cell Prolymphocytic Leukemias; T-Cell Prolymphocytic Leukemia, Somatic
Parent terms: is a prolymphocytic leukemia; is a T-cell acute lymphoblastic leukemia
Evidence codes: IEA electronic annotation

Associated genes (1):
- Jak3 (Janus kinase 3): implicated via orthology, IEA based on JAK3 (Hsa)
